Organism: Homo sapiens
Source: KEA3, Cheng.KSIN library
Content: kinase-substrate interactions compiled by Cheng and colleagues

Substrates (7):
MBNL3, PHLDA2, UHMK1, VPS39, KLHL25, ASAP3, SMAD3

Kinase: NEK8 (NIMA related kinase 8)
